Organism: Xenopus tropicalis
Source: Gene Ontology annotations
Aspect: biological process
Evidence codes: IBA biological aspect of ancestor

Genes annotated directly (2):
- napa (NSF attachment protein alpha): involved in, IBA
- napb (NSF attachment protein beta): involved in, IBA

GO term: regulation of synaptic vesicle priming
Any process that modulates the frequency, rate or extent of synaptic vesicle priming. Synaptic vesicle priming is the formation of SNARE-containing complexes, bringing synaptic vesicle membrane and plasma membranes into close proximity and thereby facilitating membrane fusion.
Identifier: GO:0010807
Parent terms: is a regulation of protein-containing complex assembly
Regulates: regulates synaptic vesicle priming
